# canonical Wnt signaling pathway

Organism: Drosophila melanogaster
Source: Gene Ontology annotations
Aspect: biological process
Evidence codes: IBA biological aspect of ancestor; IDA direct assay; IEA electronic annotation; IGI genetic interaction; IMP mutant phenotype; IPI physical interaction; NAS non-traceable author statement; TAS traceable author statement

A type of Wnt signaling pathway in which Wnt binding to its receptor on the surface of a target cell results in the by propagation of the molecular signals via beta-catenin, and end with a change in transcription of target genes. In this pathway, the activated receptor signals via downstream effectors that result in the inhibition of beta-catenin phosphorylation, thereby preventing degradation of beta-catenin. Stabilized beta-catenin can then accumulate and travel to the nucleus to trigger changes in transcription of target genes.

Genes annotated directly (16):
- arm (armadillo): involved in, IGI with fz, fz2 PMID:10556068; IDA PMID:10838083; IGI with wg PMID:12636921; IDA PMID:12729465; 15 more
- arr (arrow): involved in, IGI with dsh PMID:11029006; IMP PMID:11029006; IGI with fz2 PMID:12636921; IMP PMID:12636921; 6 more
- Chi (Chip): involved in, NAS PMID:28296634
- drl (derailed): involved in, TAS PMID:20004982
- Drl-2 (Derailed 2): involved in, TAS PMID:20004982
- dsh (dishevelled): involved in, IDA PMID:10838083; IMP PMID:11970894; IMP PMID:12636921; IMP PMID:12711303; 9 more
- fz (frizzled): involved in, IGI with fz2 PMID:10457026; IGI with fz2, wg PMID:10556068; IGI with wg PMID:16163385; IGI with fz2 PMID:9671581; 1 more
- fz2 (frizzled 2): involved in, IGI with fz PMID:10457026; IGI with fz, wg PMID:10556068; IGI with arr PMID:12636921; IDA PMID:12729465; 7 more
- lgs (legless): involved in, IGI with sgg PMID:11955446; IMP PMID:11955446; IPI with arm PMID:11955446; IPI with pygo PMID:11955446; 4 more
- pan (pangolin): involved in, IDA PMID:10838083; IMP PMID:15043810; IMP PMID:17267442; NAS PMID:28296634; 5 more
- pygo (pygopus): involved in, IGI with Apc2 PMID:11955446; IMP PMID:11955446; IPI with arm PMID:11955446; IPI with lgs PMID:11955446; 12 more
- Ssdp (Sequence-specific single-stranded DNA-binding protein): involved in, NAS PMID:28296634
- wg (wingless): involved in, IMP PMID:10556068; IDA PMID:10838083; IMP PMID:11076769; IMP PMID:12636921; 23 more
- Wnt10 (Wnt oncogene analog 10): involved in, IMP PMID:41667411; IBA
- Wnt2 (Wnt oncogene analog 2): involved in, IMP PMID:22108505; IBA
- Wnt6 (Wnt oncogene analog 6): involved in, IDA PMID:24090348; IMP PMID:41667411; IBA

Genes annotated directly: involved in, IBA (5):
fz3, fz4, Wnt4, Wnt5, wntD

Complexes and other annotated entities (1):
- Wnt enhanceosome complex: involved in, NAS PMID:28296634

Identifier: GO:0060070
Synonyms: canonical Wnt receptor signaling pathway; canonical Wnt-activated signaling pathway; Wnt receptor signaling pathway through beta-catenin; Wnt receptor signaling pathway via beta-catenin; Wnt receptor signalling pathway through beta-catenin
Parent terms: is a Wnt signaling pathway
